# oxidoreductase activity

Organism: Caenorhabditis elegans
Source: Gene Ontology annotations
Aspect: molecular function
Further genes annotated only to more specific terms: 341
Evidence codes: IBA biological aspect of ancestor; IEA electronic annotation; ISS sequence or structural similarity

Catalysis of an oxidation-reduction (redox) reaction, a reversible chemical reaction in which the oxidation state of an atom or atoms within a molecule is altered. One substrate acts as a hydrogen or electron donor and becomes oxidized, while the other acts as hydrogen or electron acceptor and becomes reduced.

Genes annotated directly (3):
- glb-14 (Globin domain-containing protein): enables, IBA; IEA
- cblc-1 (MMACHC-like protein): enables, ISS
- wah-1 (Pyr_redox_2 domain-containing protein): enables, IEA; ISS PMID:12446902

Genes annotated directly: enables, IEA (131):
- W07E11.1 (glutamate synthase (NADH))
- F53F1.3 (NADP-dependent oxidoreductase domain-containing protein)
- gstk-2 (Glutathione s-transferase kappa 2)
- sdha-2 (Succinate dehydrogenase)
- nuo-5 (NADH-ubiquinone oxidoreductase 75 kDa subunit, mitochondrial)
- alh-8 (putative methylmalonate-semialdehyde/malonate-semialdehyde dehydrogenase)
- tyr-5 (Tyrosinase copper-binding domain-containing protein)
- tyr-3 (Putative tyrosinase-like protein tyr-3)
- trxr-2 (putative glutathione reductase 2)
- T10H10.2 (Sulfhydryl oxidase)
- Y52B11A.3 (Cytochrome-b5 reductase;cytochrome-b5 reductase)
- ZK829.7 (Enoyl reductase (ER) domain-containing protein)
- gmpr-1 (GMP reductase)
- gbh-2 (Trimethyllysine dioxygenase, mitochondrial)
- F17A9.4 (NADH:flavin oxidoreductase/NADH oxidase N-terminal domain-containing protein)
- K07C5.2 (NADP-dependent oxidoreductase domain-containing protein)
- hpo-15 (Amine oxidase domain-containing protein)
- sqrd-1 (FAD/NAD(P)-binding domain-containing protein;Pyr_redox_2 domain-containing protein;Sulfide:quinone oxidoreductase, mitochondrial)
- C35D10.6 (NADP-dependent oxidoreductase domain-containing protein)
- Y39G8B.2 (NADP-dependent oxidoreductase domain-containing protein)
- F17A9.5 (NADH:flavin oxidoreductase/NADH oxidase N-terminal domain-containing protein)
- T05H4.4 (NADH-cytochrome b5 reductase)
- F47B7.2 (Sulfhydryl oxidase)
- F35G2.1 (Sulfhydryl oxidase)
- mecr-2 (Enoyl-)
- hacd-1 (3-hydroxyacyl-CoA dehydrogenase)
- F53F1.2 (NADP-dependent oxidoreductase domain-containing protein)
- F48E8.3 (fumarate reductase (NADH))
- Y62E10A.6 (NADPH:adrenodoxin oxidoreductase, mitochondrial)
- emb-8 (NADPH--cytochrome P450 reductase)
- ech-1.2 (Trifunctional enzyme subunit alpha, mitochondrial)
- suox-1 (Cytochrome b5 heme-binding domain-containing protein;sulfite oxidase)
- ZK742.3 (NADH:flavin oxidoreductase/NADH oxidase N-terminal domain-containing protein)
- W06H8.2 (NADH:flavin oxidoreductase/NADH oxidase N-terminal domain-containing protein)
- Y73C8C.10 (NADH:flavin oxidoreductase/NADH oxidase N-terminal domain-containing protein)
- bli-3 (Dual oxidase 1)
- acdh-6 (putative acyl-CoA dehydrogenase 6)
- tyr-2 (ShKT domain-containing protein)
- T22D1.3 (CBS domain-containing protein;Inosine-5'-monophosphate dehydrogenase)
- ldh-1 (L-lactate dehydrogenase)
- exc-15 (NADP-dependent oxidoreductase domain-containing protein)
- acdh-5 (medium-chain acyl-CoA dehydrogenase)
- hpo-19 (NADH-cytochrome b5 reductase)
- ZK1290.5 (putative oxidoreductase ZK1290.5)
- tyr-6 (Tyrosinase copper-binding domain-containing protein)
- ech-1.1 (Trifunctional enzyme subunit alpha, mitochondrial)
- spr-5 (Lysine-specific histone demethylase 1)
- F17C8.9 (Aspartate dehydrogenase domain-containing protein)
- dld-1 (Dihydrolipoyl dehydrogenase, mitochondrial)
- fat-3 (Delta(6)-fatty-acid desaturase fat-3;Fatty acid desaturase domain-containing protein)
- mecr-1 (Enoyl-)
- tyr-4 (ShKT domain-containing protein)
- F56C11.3 (Sulfhydryl oxidase)
- C07D8.6 (NADP-dependent oxidoreductase domain-containing protein)
- F39B2.3 (15-oxoprostaglandin 13-reductase)
- alh-9 (Putative aldehyde dehydrogenase family 7 member A1 homolog)
- VF13D12L.3 (Malate dehydrogenase)
- alh-11 (Aldehyde dehydrogenase domain-containing protein)
- D2063.1 (alcohol dehydrogenase)
- rnr-2 (Ribonucleoside-diphosphate reductase small chain)
- alh-10 (Aldehyde dehydrogenase domain-containing protein)
- sdhb-1 (Succinate dehydrogenase)
- duox-2 (NAD(P)H oxidase (H2O2-forming))
- ctl-2 (Peroxisomal catalase 1)
- T10B5.8 (NADH:flavin oxidoreductase/NADH oxidase N-terminal domain-containing protein)
- alh-7 (Succinate-semialdehyde dehydrogenase, mitochondrial)
- gbh-1 (putative gamma-butyrobetaine dioxygenase)
- adh-1 (Alcohol dehydrogenase 1)
- C01G5.5 (NADP-dependent oxidoreductase domain-containing protein)
- B0272.3 (putative 3-hydroxyacyl-CoA dehydrogenase B0272.3)
- nduv-2 (putative NADH dehydrogenase)
- B0250.5 (putative 3-hydroxyisobutyrate dehydrogenase, mitochondrial)
- ech-8 (Enoyl-CoA Hydratase)
- gsr-1 (Glutathione reductase, mitochondrial)
- F41E6.5 (FMN hydroxy acid dehydrogenase domain-containing protein)
- amx-2 (monoamine oxidase)
- gstk-1 (Glutathione S-transferase kappa 1)
- alh-4 (Aldehyde dehydrogenase)
- C46A5.4 (Peroxidase)
- trxr-1 (Thioredoxin reductase 1;thioredoxin-disulfide reductase)
- ger-1 (GDP-L-fucose synthase)
- gdh-1 (Glutamate dehydrogenase)
- T01D1.4 (1,2-dihydroxy-3-keto-5-methylthiopentene dioxygenase homolog;putative inactive acireductone dioxygenase 1)
- alh-5 (Aldehyde dehydrogenase)
- R04B5.5 (Sorbitol dehydrogenase)
- F56D5.3 (NADH:flavin oxidoreductase/NADH oxidase N-terminal domain-containing protein)
- C07D8.5 (NADP-dependent oxidoreductase domain-containing protein)
- fat-4 (Delta(5) fatty acid desaturase fat-4)
- ech-9 (Enoyl-CoA Hydratase)
- CYTB (cytochrome b)
- adh-5 (Alcohol dehydrogenase class-3)
- sodh-2 (Alcohol dehydrogenase 2)
- mdh-2 (Malate dehydrogenase, mitochondrial)
- sdha-1 (Succinate dehydrogenase)
- mdh-1 (Malate dehydrogenase, cytoplasmic)
- F20D6.11 (Rieske domain-containing protein)
- alh-6 (Aldehyde dehydrogenase domain-containing protein;L-glutamate gamma-semialdehyde dehydrogenase)
- ZK742.4 (NADH:flavin oxidoreductase/NADH oxidase N-terminal domain-containing protein)
- K07E1.1 (putative inactive acireductone dioxygenase 2)
- glb-34 (Globin domain-containing protein)
- C26D10.3 (Pyridine nucleotide-disulfide oxidoreductase domain-containing protein 1)
- alh-1 (Aldehyde dehydrogenase domain-containing protein;aldehyde dehydrogenase (NAD(+)))
- F54C8.1 (putative 3-hydroxyacyl-CoA dehydrogenase F54C8.1)
- hphd-1 (Hydroxyacid-oxoacid transhydrogenase, mitochondrial)
- F37C4.6 (Amino_oxidase domain-containing protein;Pyridine nucleotide-disulfide oxidoreductase domain-containing protein 2)
- M106.3 (Prostaglandin reductase 2)
- prdx-3 (putative peroxiredoxin prdx-3)
- ctl-1 (Catalase-2)
- prdx-2 (Peroxiredoxin prdx-2)
- prdx-6 (Thioredoxin domain-containing protein)
- amx-3 (Amine oxidase domain-containing protein)
- ctl-3 (Catalase)
- C15B12.8 (sarcosine oxidasee (formaldehyde-forming))
- tyr-1 (Putative tyrosinase-like protein tyr-1)
- R04B5.6 (Sorbitol dehydrogenase)
- alh-3 (10-formyltetrahydrofolate dehydrogenase)
- lsd-1 (Lysine-specific histone demethylase)
- alh-2 (Aldehyde dehydrogenase domain-containing protein)
- fasn-1 (Fatty acid synthase)
- F42F12.4 (Acireductone dioxygenase)
- ZC443.1 (NADP-dependent oxidoreductase domain-containing protein)
- C15B12.1 (Putative sarcosine oxidase)
- C56G3.2 (NADP-dependent oxidoreductase domain-containing protein)
- alh-13 (Glutamate 5-kinase)
- Y71F9B.9 (3-hydroxyacyl-CoA dehydrogenase)
- dpyd-1 (Dihydropyrimidine dehydrogenase)
- Y39G8B.1 (NADP-dependent oxidoreductase domain-containing protein)
- F36A2.3 (Malate dehydrogenase)
- mtrr-1 (Methionine synthase reductase)
- Y57A10A.31 (RING-type domain-containing protein)
- alh-12 (Aldehyde dehydrogenase domain-containing protein)

Genes annotated directly: enables, IEA; IBA (16):
- gad-3 (putative aldehyde oxidase gad-3)
- rad-8 (Reticulon-4-interacting protein 1, mitochondrial)
- daf-36 (Cholesterol 7-desaturase)
- amx-1 (Lysine-specific histone demethylase 1B homolog)
- F39G3.5 (Cytochrome b561 domain-containing protein)
- mec-14 (NADP-dependent oxidoreductase domain-containing protein)
- fat-1 (Omega-3 fatty acid desaturase fat-1)
- F15E6.6 (Xanthine dehydrogenase)
- glf-1 (Amine oxidase domain-containing protein)
- fre-1 (NADPH-dependent diflavin oxidoreductase 1)
- F39G3.4 (Cytochrome b561 domain-containing protein)
- sup-18 (Iodotyrosine dehalogenase 1 homolog)
- xdh-1 (xanthine dehydrogenase)
- F55H2.5 (Putative transmembrane ascorbate-dependent reductase CYB561 homolog)
- F21D5.3 (Multicopper oxidase;Plastocyanin-like domain-containing protein)
- fat-2 (Delta(12) fatty acid desaturase fat-2;Fatty acid desaturase)

Genes annotated directly: enables, IBA (42):
C02D5.2, C30G12.2, C55A6.3, C55A6.4, C55A6.6, C55A6.7, chdh-1, coq-6, cyp-13A1, cyp-13A10, cyp-13A11, cyp-13A12, cyp-13A2, cyp-13A3, cyp-13A4, cyp-13A5, cyp-13A6, cyp-13A7, cyp-13A8, cyp-13B1, cyp-13B2, dhs-12, dhs-16, dhs-2, dhs-20,
dhs-22, dhs-24, dhs-31, dhs-5, drd-5, F20G2.1, F20G2.2, F37H8.5, isp-1, pqn-48, R07E5.4, sdz-8, Y18D10A.2, Y76B12C.3, ZK669.2, ZK669.3, ZK697.14

Identifier: GO:0016491
Synonyms: redox activity
Parent terms: is a catalytic activity
Child terms with annotated genes: monooxygenase activity (108); steroid dehydrogenase activity (10); oxidoreductase activity, acting on CH-OH group of donors (80); oxidoreductase activity, acting on the CH-CH group of donors (51); oxidoreductase activity, acting on the CH-NH2 group of donors (11); oxidoreductase activity, acting on the CH-NH group of donors (16); oxidoreductase activity, acting on NAD(P)H (32); oxidoreductase activity, acting on other nitrogenous compounds as donors (1); oxidoreductase activity, acting on a sulfur group of donors (64); oxidoreductase activity, acting on a heme group of donors (3); oxidoreductase activity, acting on diphenols and related substances as donors (3); oxidoreductase activity, acting on peroxide as acceptor (33); oxidoreductase activity, acting on single donors with incorporation of molecular oxygen (15); oxidoreductase activity, acting on paired donors, with incorporation or reduction of molecular oxygen (151); oxidoreductase activity, acting on superoxide radicals as acceptor (5); oxidoreductase activity, acting on metal ions (6); oxidoreductase activity, acting on CH or CH2 groups (5); oxidoreductase activity, acting on iron-sulfur proteins as donors (2); oxidoreductase activity, acting on the aldehyde or oxo group of donors (27); oxidoreductase activity, acting on phosphorus or arsenic in donors (5); dioxygenase activity (47); transmembrane monodehydroascorbate reductase activity (1)
